marbostat-100
Homo sapiens, Probes & Drugs

Targets (11):
- HDAC1 (histone deacetylase 1): biochemical pActivity 5.94; cellular pActivity 6.45
- HDAC10 (histone deacetylase 10): biochemical pActivity 4.98; cellular pActivity 6.34
- HDAC11 (histone deacetylase 11): cellular pActivity 6.3
- HDAC2 (histone deacetylase 2): inhibitor; biochemical pActivity 6.11; cellular pActivity 6.11
- HDAC3 (histone deacetylase 3): biochemical pActivity 6.51
- HDAC4 (histone deacetylase 4): biochemical pActivity 5.42; cellular pActivity 5.74
- HDAC5 (histone deacetylase 5): biochemical pActivity 5.8; cellular pActivity 6.15
- HDAC6 (histone deacetylase 6): inhibitor; biochemical pActivity 9.15; cellular pActivity 9.15
- HDAC7 (histone deacetylase 7): cellular pActivity 6.36
- HDAC8 (histone deacetylase 8): inhibitor; biochemical pActivity 6.76; cellular pActivity 6.76
- NCOR2 (nuclear receptor corepressor 2): cellular pActivity 6.51
